Organism: Rattus norvegicus
Source: miRDB v6.0
Method: targets predicted by MirTarget, scored from 50 to 100; a score above 80 is most likely real

Predicted targets, score 80 to 90 (60):
Iqch, Mboat1, Ddx46, Znrf2, Ctse, Dclk1, Agap1, Rab31, Cblb, Lman2l, Raph1, Cdon, Zfp84, Stau2, C17h6orf62, F13b, Rogdi, Kcnma1, Ptcd3, 2610318N02Rikl, Adam30, Bbc3, Zbtb25, Mapk6, Crbn,
Zbtb2, Pgrmc1, Nr4a3, Ube2b, Klhl24, Slc44a1, Arih1, Hmgb1, Ppm1d, Col4a4, Dnai2, Letm1, Slc12a2, Arv1, Tgds, Havcr1, Sec23b, Synpr, Ddi2, Tmed7, Odf2l, Gphra, Rfc1, G2e3, Plppr4,
C1h6orf120, Sack1d, Slc45a3, Eif5b, Sh3bp2, Gon7, Abraxas2, Taf8, Rsbn1, Trpm7

Predicted targets, score 90 to 100 (29):
- Acta2 (actin alpha 2, smooth muscle)
- Afap1l1 (actin filament associated protein 1-like 1)
- Ahsa2 (activator of HSP90 ATPase homolog 2)
- Arid4b (AT-rich interaction domain 4B)
- Atp6v1a (ATPase H+ transporting V1 subunit A)
- Bub3 (BUB3 mitotic checkpoint protein)
- Cdc40 (cell division cycle 40)
- Cert1 (ceramide transporter 1)
- Coa5 (cytochrome C oxidase assembly factor 5)
- Creg1 (cellular repressor of E1A-stimulated genes 1)
- Daxx (death-domain associated protein)
- Eng (endoglin)
- Hivep1 (HIVEP zinc finger 1)
- Lrrtm3 (leucine rich repeat transmembrane neuronal 3)
- Mfsd6 (major facilitator superfamily domain containing 6)
- Moap1 (modulator of apoptosis 1)
- Mpp4 (MAGUK p55 scaffold protein 4)
- Ms4a2 (membrane spanning 4-domains A2)
- Mtf2 (metal response element binding transcription factor 2)
- Neurod6 (neuronal differentiation 6)
- Pdcl (phosducin like)
- Rab21 (RAB21, member RAS oncogene family)
- Scn9a (sodium voltage-gated channel alpha subunit 9)
- Slc67a2 (solute carrier family 67 member 2)
- Tbc1d31 (TBC1 domain family, member 31)
- Timm44 (translocase of inner mitochondrial membrane 44)
- Trak2 (trafficking kinesin protein 2)
- Ttc8 (tetratricopeptide repeat domain 8)
- Wt1 (WT1 transcription factor)

microRNA: rno-miR-29a-5p
